Organism: Saccharomyces cerevisiae
Source: YeastEnrichr library GO Biological Process 2018
Set type: genes annotated to a Gene Ontology biological process

Genes (16):
AVO1, AVO2, BIT61, KAP123, KOG1, KSP1, LST8, MKS1, SLM1, SLM2, STE12, TCO89, TOR1, TOR2, TSC11, UBA4

Gene list: regulation of cell growth (GO:0001558)
